# Spermidine

Organism: Homo sapiens
Source: Harmonizome dataset CTD Gene-Chemical Interactions
Set type: chemical
Association: gene-chemical associations by manual literature curation
Measurement: association by literature curation

A triamine that is the 1,5,10-triaza derivative of decane. (Chemical Entities of Biological Interest Ontology, CHEBI_16610)

Genes (14):
ADRB1 ADRB2 AOC1 CASP3 EIF3B FXYD2 GAST NFE2L2 NQO1 ODC1 SAT1 SMOX TIA1 XIAP

Link: http://ctdbase.org/detail.go?type=chem&acc=D013095
